Organism: Homo sapiens
Source: Harmonizome dataset PFOCR Pathway Figure Associations 2024
Set type: pathway
Association: protein-pathway associations extracted from figures in published literature
Measurement: association by literature curation

Genes (10):
CDX4 GATA2 APC RAC3 SOX17 OAT SP6 GSC CTNNB1 NLK

Set: PMC2390552__F8
Analysis of Wnt signaling processes in ERK1MO and ERK2MO gene expression profiles (Pathway Figure Optical Character Recognition, )
Study: PMC2390552
Link: https://pfocr.wikipathways.org/figures/PMC2390552__F8.html
